GO term: prefoldin complex
Species: Arabidopsis thaliana
Database: Gene Ontology annotations
Description: A multisubunit chaperone that is capable of delivering unfolded proteins to cytosolic chaperonin, which it acts as a cofactor for. In humans, the complex is a heterohexamer of two PFD-alpha and four PFD-beta type subunits. In Saccharomyces cerevisiae, it also acts in the nucleus to regulate the rate of elongation by RNA polymerase II via a direct effect on histone dynamics.
Identifier: GO:0016272
Parent terms: is a protein-containing complex
Aspect: cellular component
Evidence codes: IBA biological aspect of ancestor; IDA direct assay; IEA electronic annotation; IPI physical interaction; ISS sequence or structural similarity

Genes annotated directly (7):
- AIP3 (ABI3-interacting protein 3): part of, IEA; ISS; IBA
- PDF2: part of, IEA; ISS; IBA
- PFD5 (prefoldin 5): part of, IDA PMID:23583555; IEA; IBA
- PFD1 (PREFOLDIN 1): part of, IEA; ISS
- PFD3 (prefoldin 3): part of, IEA; ISS; IBA
- AT1G49245 (Prefoldin chaperone subunit family protein): part of, IEA
- PFD6 (prefoldin 6): part of, IPI with AIP3, KIS, PDF2, TUBG1 PMID:19004800; IDA PMID:23583555; IEA; IBA
